Organism: Danio rerio
Source: Gene Ontology annotations
Aspect: molecular function
Evidence codes: IEA electronic annotation

Genes annotated directly (1):
- cmpk1: enables, IEA

GO term: CMP kinase activity
Catalysis of the reaction: ATP + CMP = ADP + CDP.
Identifier: GO:0036430
Parent terms: is a nucleoside monophosphate kinase activity
